GO term: L-methionine (R)-S-oxide reductase activity
Species: Sus scrofa
Database: Gene Ontology annotations
Description: Catalysis of the reaction: [thioredoxin]-disulfide + L-methionine + H2O = L-methionine (R)-S-oxide + [thioredoxin]-dithiol.
Identifier: GO:0033745
Parent terms: is a oxidoreductase activity, acting on a sulfur group of donors, disulfide as acceptor
Aspect: molecular function
Evidence codes: IEA electronic annotation; ISS sequence or structural similarity

Genes annotated directly (3):
- MSRB2 (methionine sulfoxide reductase B2): enables, IEA
- MSRB3 (methionine sulfoxide reductase B3): enables, IEA
- MSRB1 (methionine sulfoxide reductase B1): enables, IEA; ISS
